# oxidoreductase activity, acting on other nitrogenous compounds as donors

Organism: Escherichia coli K-12
Source: Gene Ontology annotations
Aspect: molecular function
Evidence codes: IDA direct assay; IEA electronic annotation

Catalysis of an oxidation-reduction (redox) reaction in which a nitrogenous group, excluding NH and NH2 groups, acts as a hydrogen or electron donor and reduces a hydrogen or electron acceptor.

Genes annotated directly (3):
- hcp (protein S-nitrosylase): enables, IEA
- norV (anaerobic nitric oxide reductase flavorubredoxin): enables, IDA PMID:12101220
- yiiM (6-hydroxyaminopurine reductase): enables, IDA PMID:34921810

Further genes annotated to more specific terms (21):
azoR bisC guaC napA narG narH narI narV narY narZ nemA nirB nirD nrfA nrfB nrfC queF torA torZ ydhX ytfE

Identifier: GO:0016661
Parent terms: is a oxidoreductase activity
Child terms with annotated genes: nitrate reductase activity (7); oxidoreductase activity, acting on other nitrogenous compounds as donors, cytochrome as acceptor (8); oxidoreductase activity, acting on other nitrogenous compounds as donors, with NAD or NADP as acceptor (6); hydroxylamine reductase activity (1); nitrite reductase activity (7)
